Organism: Homo sapiens
Source: Harmonizome dataset GWAS Catalog SNP-Phenotype Associations
Set type: phenotype
Association: gene-phenotype associations by manual GWAS curation
Measurement: genetic association by data aggregation from genome-wide association and other genetic association studies

Genes (10):
- ATXN2 (ataxin 2)
- PTPN2 (protein tyrosine phosphatase non-receptor type 2)
- CD247 (CD247 molecule)
- PHF19 (PHD finger protein 19)
- YDJC (YdjC chitooligosaccharide deacetylase homolog)
- STAT4 (signal transducer and activator of transcription 4)
- UBASH3A (ubiquitin associated and SH3 domain containing A)
- SPRED2 (sprouty related EVH1 domain containing 2)
- ELMO1 (engulfment and cell motility 1)
- IFI16 (interferon gamma inducible protein 16)

Gene list: Celiac disease and Rheumatoid arthritis
Link: https://www.ebi.ac.uk/gwas/search?query=Celiac disease and Rheumatoid arthritis
